Organism: Mus musculus
Source: SMPDB, Enrichment Map gene sets
Note: members projected from human orthologs

Genes (9):
- Cars1 (cysteinyl-tRNA synthetase 1)
- Cdo1 (cysteine dioxygenase 1, cytosolic)
- Cth (cystathionine gamma lyase)
- Ctns (cystinosis, nephropathic)
- Gclc (glutamate-cysteine ligase, catalytic subunit)
- Gclm (glutamate-cysteine ligase, modifier subunit)
- Got1 (glutamic-oxaloacetic transaminase 1, soluble)
- Ldha (lactate dehydrogenase A)
- Mpst (mercaptopyruvate sulfurtransferase)

Pathway: beta-Mercaptolactate-Cysteine Disulfiduria
Identifier: SMP0000499
